Organism: Drosophila melanogaster
Source: FlyBase gene groups

Members (2):
- HPS1 (Hermansky-Pudlak Syndrome 1)
- HPS4 (Hermansky-Pudlak Syndrome 4)

Gene group: Biogenesis of lysosome-related organelles complex-3 (BLOC3)
Identifier: FBgg0000192
Parent terms: subgroup of Biogenesis of lysosome-related organelles complexes (BLOC)
